Organism: Homo sapiens
Source: ChEA3 tissue library, endocrine glands
Content: genes co-expressed with the factor in samples of this tissue

Co-expressed genes (300):
ZNF43, AC079753.4, TUBBP6, SPIN4, RP11-6K23.1, RP11-79P5.3, MIGA2, MLH3, EPB41, BANP, SLC17A8, DEPDC5, GLI4, RNF19A, PCDHA5, GOLPH3L, NSUN7, VPS54, RPSAP17, PATE4, ZNF749, TRMT61B, UPK3B, RAB5A, LRFN1,
RP11-409K15.1, RP11-44F14.1, RP11-277B15.1, CFAP418, MTCO2P15, RP11-272G22.2, CDC20P1, TFDP2, GPBP1, THNSL1, AP1G1, HMGN2P27, RP11-820K3.2, TUBB7P, RP11-570P14.1, AC008264.4, TASP1, TUBBP10, MRPL50P2, KLHL28, RMI2, RP11-972K6.1, ZC3H18, DPF2, GPRASP2,
CNGA1, RP11-196I18.3, ZNF569, ERP29P1, DAZAP2P1, TRIM6, MAP4K5, MED23, TRAPPC6B, DLAT, RP11-313P13.4, PTTG2, PMS2P5, ASF1A, RP11-555K12.2, PMS2, ANKRD10, RPS2P35, KIAA0232, C2orf80, CTCF, PLA2G4D, PEX11B, RPL5P6, PDF,
KCTD21, ICAM4, RPL21P28, OTX1, TST, RP11-211N8.3, RGPD4, CEP120, TPSB2, CTD-2192J16.24, AC068044.1, RPS2P52, RPL29P33, AC090804.1, SVBP, SDE2, MOB1B, COPS7A, CDK4P1, HSF2, GAB1, TP53RK, ZNF326, BMP2K, PDS5B,
XPO7, HOXA7, SYT15, COA1, ARNT, ZSCAN30, RP11-180P8.5, CDC20, AP5M1, OSR2, TIGD5, TRIM23, ARPP19, APOH, HDHD3, CUL7, CRYBB2, FBXO30, TBC1D12, PIKFYVE, APEX2, ONECUT1, CDS2, AC009060.2, ATG2B,
DCUN1D1, TYSND1, BLOC1S4, SUDS3, YBEY, HNRNPCP4, ZNF417, NCOA4, MED18, PTCD2, AL022067.1, WDR33, GABPA, CPSF3, MRPS30, TMEM168, USP19, KMT2E, KBTBD8, RP11-166B2.1, POLE3, ERMAP, RP4-673D20.3, ACHE, FAR2P2,
CHCHD6, HEMK2, NADK2, RAD9B, MSI1, MED21, SPDYA, BRD10, BSCL2, ZNF239, RPL21P131, DHRS12, KPNA1, POLR2A, CTNNBIP1, PREPL, RP11-509M23.1, PPP1R15B, DYRK1A, UFL1, MTOR, GPR22, TMEM126B, KLHL34, MBD1,
FECH, ZNF721, FNDC3A, AKR1D1, MOSPD1, MPP1, CTD-2583A14.9, KRIT1, OTUB2, TMCC2, RP11-364L4.1, AIRE, ZNF746, PCDHGA8, COMMD8, MTMR12, MTCO3P21, INO80, PUS10, CCDC28B, CCDC34, C2orf69, WDHD1, FOXD2, ZNF286A,
LIN37, MATCAP2, GID8, BIRC2, INTS12, GAP43, PTTG1, NOL4, STT3B, ACTR3C, SMIM5, USP37, SIKE1, RPL12P30, BAD, ZNF566, EXOC6B, CT47A12, MFN2, IFI35, PHF20, SHANK1, GPR26, EEF1A1P42, TGFB2,
DHX40, LEAP2, IFNLR1, STX1B, NR3C1, GTSE1, WDR7, SPTA1, PFDN1, GPHA2, TRIM52, CTC-756D1.1, CGGBP1, DAZAP2, VSIR, FRMD1, CA8, MXI1, NUDT15, ATG5, ITCH, MAU2, ARHGEF18, PORCN, RNF11,
ABCC13, USP15, INIP, RFC2, NUMB, TCP11L2, VN1R48P, SACK1E, RHAG, TRIM10, CCNYL2, STRBP, TSPO2, ABCG2, PDCL2, CCRL2, RAD17P1, HIGD1AP16, CR1L, THOC2, KDM3A, RP11-47F1.1, SLC25A38P1, DMRTB1, RP11-428F18.2,
MEIKIN, RPS23P8, CD46P1, UBBP5, RP11-363H12.1, COPS8P2, CT45A6, FOXO3, COMMD7, RP11-700F16.2, RP11-76H14.2, BTNL2, SEMG2, TRBV5-1, MTCYBP22, EXOSC3, EIF2S2P4, ARG1, EPB42, TBCEL, CLBA1, RBMXL1, LPIN2, RALGAPB, AC136612.1

Transcription factor: ZNF24 (zinc finger protein 24)
